RNA-directed DNA polymerase activity
Homo sapiens, miEAA, miRPathDB GO Molecular function mature

microRNAs (13):
hsa-miR-378a-3p, hsa-miR-2115-3p, hsa-miR-214-3p, hsa-miR-550a-3p, hsa-miR-6810-5p, hsa-miR-5003-5p, hsa-miR-222-3p, hsa-miR-138-5p, hsa-miR-125b-1-3p, hsa-miR-148a-3p, hsa-miR-135a-5p, hsa-miR-451a, hsa-miR-186-5p
